Organism: Homo sapiens
Source: ChEA3, GTEx co-expression library
Content: the 300 genes whose expression follows the factor's most closely across GTEx samples

Co-expressed genes (300):
ZNF610 ZNF709 KPNA5 SCNN1D ZNF177 TDRKH ABCA17P NEK4 FBXO15 S100PBP WDR48 ZFHX2 MCMDC2 HNRNPA2B1 APPBP2 SRSF12 HLTF SUGP2 TDRD6 DZIP3 AZIN2 DDX25 CCDC180 SCAND3 ZNF569
AMZ2P1 CCDC181 SRPK2 EZHIP CATSPER2 RAB3IP ZNF415 TLCD3B PLD6 AMZ2 MIR9-3HG DNAJC18 MORF4L1 KLHDC9 POMT1 SSX2IP SYCE1 DBF4B ZNF638 STPG1 CEP43 ZNF571-AS1 FAM135B GLIPR1L2 RNF114
PTDSS2 POLR1HASP HSPA4L ZNF821 SPATA7 MFF PPIL6 PCM1 BRD8 RFX4 GNL1 GRK4 DPY19L2P4 C16orf46 ZNF473 SUPT5H CCDC73 PLCH1 ZNF385C TSNAXIP1 CETN3 UPF3A CCDC88A CFAP298 SENP2
TBPL1 SMG7 ARHGAP33 PIAS2 C1orf146 ZNF607 DNAJA1 CSRNP2 ULK2 PRRC2A LRRC37A3 STAG3 CBX1 C2orf42 ZCWPW1 SLF2 IQCK CYP51A1-AS1 CIBAR1 RETREG2 MELTF-AS1 NME5 KASH5 LIN28B QRICH2
IFT88 ZNF546 DDHD1 TRIM17 FAM169A MIMT1 PRR19 LRTOMT ANKRD19P ZNF711 CCDC154 IGDCC3 STIP1 TCFL5 BSN-DT CEP97 PDXK TSGA10 FUZ GPR137 TEX14 GSTM3 CEP78 CKAP5 FAM216A
LINC02125 SUGT1 FAM229B UBTD2 BBIP1 SH3GL3 PAFAH1B1 SBNO1 TLE4 FAM181A HIPK1-AS1 PRR23A KCTD13 SPINDOC FAM153CP SLC9C2 DRC9 CCP110 MEIG1 PABPN1 DAZL CABLES2 ATXN2L PRAME DCAF4L1
IQCE ADNP-AS1 DCAF4L2 POMT2 TTBK2 NPAP1 CPEB1 SYCP3 CCDC172 WDR97 IGSF11 TDRD12 GGA1 LRRC27 DRC5 TRIM71 STK31 MORN2 ZNF541 TRIM37 GDF9 RNF17 TPTE2 TOMM34 DMRT1
MOV10L1 CCDC34 GKAP1 ASZ1 MEIOB MROH8 CCDC117 SBF1 UBE2N PPM1E FAM133A PASD1 DNAJC27 ANKRD45 CDKL3 TSPYL6 ZMYND12 CCDC74B ANKRD13B TCEA2 SYCP1 FAM153B IFI27L1 MEIOC GRID2
SMC1B TDRG1 KLHDC3 CCDC74A DDX4 MATR3 STKLD1 TSPYL5 TOPAZ1 TDRD5 LRRC37B RAD17 HENMT1 THAP9 GRIK5 TTLL9 ODAD3 MIR4300HG RBM46 ERICH3 SYCP2 THOP1 CTCFL ANKRD30BL LRRC23
FMR1NB PHETA2 SYNGR4 CCDC171 HIRIP3 ANKRD42 STMN1 TERB1 CDKL2 PTGDS ROCK1P1 DMRTC2 GAS2L1P2 SNAPC3 NUDT10 MAGEC2 RNF157-AS1 C5orf47 MAJIN TTC21A MORC1 MAGEA12 TMEM232 MARCHF11 HMGN5
NOS2P3 NANOS2 PDRG1 EIF4G3 SSX3 CFAP36 C20orf96 TEX101 ILDR2 NPIPB6 PPP1R42 DRC2 CEP85L C18orf63 WNK3 ABCB9 THOC1 DNALI1 HORMAD2 TAF7L PELP1 MAGEA4 LRRC73 PSMA8 SPO11
NASP FAM222A ANKRD54 LINC00533 ALMS1 KHDRBS3 IQCC METTL6 RFPL3S DNAI7 CCDC157 DHX30 MAGEB2 ASIC3 TMEM127 TEX30 IFT172 ADO PIWIL2 MAGEC1 MEX3B SLC25A31 KCTD19 ZFAND4 TNKS

Transcription factor: GPBP1 (GC-rich promoter binding protein 1)
